CACTIN (Homo sapiens): relations recorded in curated interaction databases

CACTIN interacts with ACER3 (BioGRID) [PMID 33961781]; ACTC1 (BioGRID) [PMID 30890647]; ANKRD50 (BioGRID) [PMID 33961781]; APEX1 (BioGRID) [PMID 34079125]; ATG16L1 (BioGRID) [PMID 30196744]; ATRX (BioGRID) [PMID 34780483]; BHLHA15 (BioGRID) [PMID 33961781]; BRD2 (BioGRID) [PMID 31753913]; BRD4 (BioGRID) [PMID 32416067]; CBX3 (BioGRID) [PMID 34079125]; CDC14B (IntAct/BioGRID) [PMID 27880917]; CDC5L (BioGRID) [PMID 29395067]; CENPA (BioGRID) [PMID 34079125]; CFH (BioGRID) [PMID 34943047]; CHCHD10 (IntAct/BioGRID) [PMID 28514442, 33961781]; CHCHD2 (BioGRID) [PMID 33961781]; CHMP4C (BioGRID) [PMID 31586073]; CIT (BioGRID) [PMID 31586073]; CLEC3A (IntAct/BioGRID) [PMID 28514442, 33961781]; CLK2 (IntAct/BioGRID) [PMID 32296183]; COIL (BioGRID) [PMID 34079125]; CSNK2A1 (BioGRID) [PMID 33961781]; CSNK2B (BioGRID) [PMID 33961781, 35271311]; DDX23 (BioGRID) [PMID 34079125]; DDX50 (BioGRID) [PMID 33961781].
CACTIN interacts with DDX54 (BioGRID) [PMID 33961781]; DHX40 (BioGRID) [PMID 34079125]; DHX8 (IntAct/BioGRID) [PMID 26186194, 28514442, 33961781, 34079125]; DNAJC4 (BioGRID) [PMID 33957083]; DPM2 (BioGRID) [PMID 33961781]; DYNLT1 (BioGRID) [PMID 26638075]; ECT2 (BioGRID) [PMID 31586073]; EIF4A3 (BioGRID) [PMID 29395067]; ESR2 (BioGRID) [PMID 29509190]; EZH1 (BioGRID) [PMID 33961781]; EZH2 (BioGRID) [PMID 27634302]; FBL (BioGRID) [PMID 35271311]; GAGE5 (BioGRID) [PMID 33961781]; H2AJ (BioGRID) [PMID 33961781]; H2BC10 (BioGRID) [PMID 34079125]; H2BC4 (BioGRID) [PMID 34079125]; H2BC6 (BioGRID) [PMID 34079125]; H2BC7 (BioGRID) [PMID 34079125]; H2BC8 (BioGRID) [PMID 34079125]; H3-3A (BioGRID) [PMID 36089195]; H3-3B (BioGRID) [PMID 36089195]; H3C1 (IntAct/BioGRID) [PMID 29568061, 36089195]; H3C10 (IntAct/BioGRID) [PMID 29568061, 36089195]; H3C11 (IntAct/BioGRID) [PMID 29568061, 36089195]; H3C12 (IntAct/BioGRID) [PMID 29568061, 36089195].
CACTIN interacts with H3C2 (IntAct/BioGRID) [PMID 29568061, 36089195]; H3C3 (IntAct/BioGRID) [PMID 29568061, 36089195]; H3C4 (IntAct/BioGRID) [PMID 29568061, 36089195]; H3C6 (IntAct/BioGRID) [PMID 29568061, 36089195]; H3C7 (IntAct/BioGRID) [PMID 29568061, 36089195]; H3C8 (IntAct/BioGRID) [PMID 29568061, 36089195]; H4C1 (BioGRID) [PMID 30804502]; H4C11 (BioGRID) [PMID 30804502]; H4C12 (BioGRID) [PMID 30804502]; H4C13 (BioGRID) [PMID 30804502]; H4C14 (BioGRID) [PMID 30804502]; H4C15 (BioGRID) [PMID 30804502]; H4C16 (BioGRID) [PMID 30804502]; H4C2 (BioGRID) [PMID 30804502]; H4C3 (BioGRID) [PMID 30804502]; H4C4 (BioGRID) [PMID 30804502]; H4C5 (BioGRID) [PMID 30804502]; H4C6 (BioGRID) [PMID 30804502]; H4C8 (BioGRID) [PMID 30804502]; H4C9 (BioGRID) [PMID 30804502]; HECW2 (BioGRID) [PMID 24163370]; HMGB2 (IntAct/BioGRID) [PMID 29721183]; HSP90AA1 (BioGRID) [PMID 33961781]; IFI27L1 (BioGRID) [PMID 33961781]; IFI6 (BioGRID) [PMID 33961781].
CACTIN interacts with INO80B (BioGRID) [PMID 28561026]; JMJD6 (IntAct/BioGRID) [PMID 28514442, 33961781]; JPH4 (IntAct/BioGRID) [PMID 28514442, 33961781]; KIF14 (BioGRID) [PMID 31586073]; LIN28A (BioGRID) [PMID 33961781]; LINC02910 (BioGRID) [PMID 33961781]; LLGL2 (IntAct/BioGRID) [PMID 28514442, 33961781]; LMNA (IntAct/BioGRID) [PMID 29568061, 34079125]; LST1 (BIND/IntAct) [PMID 14667819]; MALL (BioGRID) [PMID 33961781]; MYC (BioGRID) [PMID 30415952]; NECAP1 (BioGRID) [PMID 35271311]; NELFE (BIND/BioGRID) [PMID 14667819]; NKAPD1 (IntAct/BioGRID) [PMID 28514442, 33961781]; NOM1 (BioGRID) [PMID 33961781]; NR2C2 (BioGRID) [PMID 30463901]; NTRK1 (BioGRID) [PMID 25921289]; NUP43 (BioGRID) [PMID 37689310]; NXF1 (BioGRID) [PMID 29395067]; POLR1E (BioGRID) [PMID 34079125]; POLR1G (BioGRID) [PMID 34079125]; PPP4R3A (IntAct/BioGRID) [PMID 26496610]; PTP4A3 (BioGRID) [PMID 33961781]; RAF1 (BioGRID) [PMID 36244648]; RC3H2 (BioGRID) [PMID 30209976].
CACTIN interacts with RNASEH1 (BioGRID) [PMID 33961781]; RNPS1 (BioGRID) [PMID 17353931]; RPS6 (BioGRID) [PMID 34079125]; SAA1 (BioGRID) [PMID 33961781]; SLITRK2 (BioGRID) [PMID 33961781]; SNRNP40 (BioGRID) [PMID 37689310]; SPTAN1 (IntAct/BioGRID) [PMID 30021884]; SRPK2 (BioGRID) [PMID 33961781]; SRPK3 (BioGRID) [PMID 33961781]; SRSF6 (BioGRID) [PMID 33961781]; STEEP1 (IntAct/BioGRID) [PMID 26186194, 28514442, 33961781]; SUMO1 (BioGRID) [PMID 33961781]; TCTE1 (IntAct) [PMID 26638075]; TERF2IP (BioGRID) [PMID 34079125]; TLE3 (BioGRID) [PMID 37689310]; TLK2 (IntAct) [PMID 33323470]; TMEM14B (BioGRID) [PMID 33961781]; TNPO3 (BioGRID) [PMID 35271311]; TPX2 (BioGRID) [PMID 33961781]; TRIM39 (BioGRID) [PMID 26363554]; TRIM67 (BioGRID) [PMID 36215168]; UQCR11 (BioGRID) [PMID 33961781]; XRCC6 (BioGRID) [PMID 30585729]; ZC3H11A (BioGRID) [PMID 33961781]; ZCCHC10 (BioGRID) [PMID 33961781].
CACTIN interacts with ZRANB1 (BioGRID) [PMID 35944360].
CACTIN is in a complex with ACIN1 (CORUM) [PMID 12226669]; ALYREF (CORUM) [PMID 11991638, 12226669]; AQR (CORUM) [PMID 11991638, 12226669]; BCAS2 (CORUM) [PMID 12226669]; BUD13 (CORUM) [PMID 12226669]; BUD31 (CORUM) [PMID 12226669]; CD2BP2 (CORUM) [PMID 12226669]; CDC40 (CORUM) [PMID 11991638, 12226669]; CDC5L (CORUM) [PMID 11991638, 12226669]; CDK12 (CORUM) [PMID 12226669]; CFAP20 (CORUM) [PMID 12226669]; CIRBP (CORUM) [PMID 12226669]; CPSF6 (CORUM) [PMID 12226669]; CRNKL1 (CORUM) [PMID 11991638, 12226669]; CTNNBL1 (CORUM) [PMID 12226669]; CWC15 (CORUM) [PMID 11991638, 12226669]; CWC22 (CORUM) [PMID 11991638, 12226669]; CWC27 (CORUM) [PMID 11991638]; DDX17 (CORUM) [PMID 12226669]; DDX23 (CORUM) [PMID 11991638, 12226669]; DDX39B (CORUM) [PMID 12226669]; DDX3X (CORUM) [PMID 12226669]; DDX41 (CORUM) [PMID 11991638, 12226669]; DDX46 (CORUM) [PMID 12226669]; DDX5 (CORUM) [PMID 11991638, 12226669].
CACTIN is in a complex with DHX15 (CORUM) [PMID 12226669]; DHX16 (CORUM) [PMID 12226669]; DHX35 (CORUM) [PMID 11991638]; DHX38 (CORUM) [PMID 11991638, 12226669]; DHX8 (CORUM) [PMID 11991638, 12226669]; DHX9 (CORUM) [PMID 12226669]; DNAJC8 (CORUM) [PMID 12226669]; EFTUD2 (CORUM) [PMID 11991638, 12226669]; EIF4A3 (CORUM) [PMID 11991638, 12226669]; ESS2 (CORUM) [PMID 11991638, 12226669]; FRG1 (CORUM) [PMID 11991638]; GPATCH1 (CORUM) [PMID 11991638]; HNRNPA1 (CORUM) [PMID 11991638]; HNRNPA2B1 (CORUM) [PMID 11991638]; HNRNPA3 (CORUM) [PMID 11991638]; HNRNPC (CORUM) [PMID 11991638]; HNRNPF (CORUM) [PMID 11991638]; HNRNPH1 (CORUM) [PMID 11991638]; HNRNPK (CORUM) [PMID 11991638]; HNRNPM (CORUM) [PMID 11991638]; HNRNPR (CORUM) [PMID 11991638]; HNRNPU (CORUM) [PMID 11991638]; HTATSF1 (CORUM) [PMID 12226669]; IGF2BP3 (CORUM) [PMID 12226669]; IK (CORUM) [PMID 12226669].
CACTIN is in a complex with ISY1 (CORUM) [PMID 11991638, 12226669]; LSM2 (CORUM) [PMID 11991638, 12226669]; LSM3 (CORUM) [PMID 11991638, 12226669]; LSM4 (CORUM) [PMID 12226669]; LSM6 (CORUM) [PMID 12226669]; LSM7 (CORUM) [PMID 12226669]; LUC7L3 (CORUM) [PMID 12226669]; MAGOH (CORUM) [PMID 11991638, 12226669]; MFAP1 (CORUM) [PMID 12226669]; MOV10 (CORUM) [PMID 12226669]; MTREX (CORUM) [PMID 11991638, 12226669]; NCBP1 (CORUM) [PMID 12226669]; NCBP2 (CORUM) [PMID 12226669]; NUDT21 (CORUM) [PMID 12226669]; PABPC1 (CORUM) [PMID 11991638, 12226669]; PAXBP1 (CORUM) [PMID 12226669]; PLRG1 (CORUM) [PMID 11991638, 12226669]; PNN (CORUM) [PMID 11991638]; PPIE (CORUM) [PMID 11991638, 12226669]; PPIH (CORUM) [PMID 12226669]; PPIL1 (CORUM) [PMID 11991638, 12226669]; PPIL2 (CORUM) [PMID 12226669]; PPIL3 (CORUM) [PMID 11991638, 12226669]; PPM1G (CORUM) [PMID 12226669]; PPWD1 (CORUM) [PMID 11991638, 12226669].
CACTIN is in a complex with PRP4K (CORUM) [PMID 11991638, 12226669]; PRPF18 (CORUM) [PMID 12226669]; PRPF19 (CORUM) [PMID 11991638, 12226669]; PRPF3 (CORUM) [PMID 12226669]; PRPF31 (CORUM) [PMID 12226669]; PRPF4 (CORUM) [PMID 12226669]; PRPF40A (CORUM) [PMID 12226669]; PRPF6 (CORUM) [PMID 11991638, 12226669]; PRPF8 (CORUM) [PMID 11991638, 12226669]; PUF60 (CORUM) [PMID 12226669]; RALY (CORUM) [PMID 11991638]; RBM15 (CORUM) [PMID 12226669]; RBM17 (CORUM) [PMID 12226669]; RBM22 (CORUM) [PMID 11991638, 12226669]; RBM25 (CORUM) [PMID 12226669]; RBM39 (CORUM) [PMID 12226669]; RBM8A (CORUM) [PMID 11991638, 12226669]; RBMX (CORUM) [PMID 11991638]; RNPS1 (CORUM) [PMID 12226669]; SART1 (CORUM) [PMID 11991638, 12226669]; SF1 (CORUM) [PMID 12226669]; SF3A1 (CORUM) [PMID 11991638, 12226669]; SF3A2 (CORUM) [PMID 11991638, 12226669]; SF3A3 (CORUM) [PMID 11991638, 12226669]; SF3B1 (CORUM) [PMID 11991638, 12226669].
CACTIN is in a complex with SF3B2 (CORUM) [PMID 11991638, 12226669]; SF3B3 (CORUM) [PMID 11991638, 12226669]; SF3B4 (CORUM) [PMID 12226669]; SF3B6 (CORUM) [PMID 12226669]; SLU7 (CORUM) [PMID 11991638, 12226669]; SMNDC1 (CORUM) [PMID 12226669]; SMU1 (CORUM) [PMID 12226669]; SNRNP200 (CORUM) [PMID 11991638, 12226669]; SNRNP27 (CORUM) [PMID 12226669]; SNRNP40 (CORUM) [PMID 11991638, 12226669]; SNRNP70 (CORUM) [PMID 12226669]; SNRPA (CORUM) [PMID 12226669]; SNRPA1 (CORUM) [PMID 11991638, 12226669]; SNRPB (CORUM) [PMID 11991638, 12226669]; SNRPB2 (CORUM) [PMID 11991638, 12226669]; SNRPC (CORUM) [PMID 12226669]; SNRPD1 (CORUM) [PMID 11991638, 12226669]; SNRPD2 (CORUM) [PMID 11991638, 12226669]; SNRPD3 (CORUM) [PMID 11991638, 12226669]; SNRPE (CORUM) [PMID 11991638, 12226669]; SNRPF (CORUM) [PMID 11991638, 12226669]; SNRPG (CORUM) [PMID 11991638, 12226669]; SNU13 (CORUM) [PMID 12226669]; SNW1 (CORUM) [PMID 11991638, 12226669]; SPEN (CORUM) [PMID 12226669].
CACTIN is in a complex with SRRM1 (CORUM) [PMID 11991638, 12226669]; SRRM2 (CORUM) [PMID 11991638, 12226669]; SRRT (CORUM) [PMID 12226669]; SRSF1 (CORUM) [PMID 11991638, 12226669]; SRSF11 (CORUM) [PMID 12226669]; SRSF2 (CORUM) [PMID 12226669]; SRSF3 (CORUM) [PMID 12226669]; SRSF4 (CORUM) [PMID 12226669]; SRSF5 (CORUM) [PMID 12226669]; SRSF6 (CORUM) [PMID 12226669]; SRSF7 (CORUM) [PMID 12226669]; SRSF9 (CORUM) [PMID 12226669]; SYF2 (CORUM) [PMID 11991638, 12226669]; SYNCRIP (CORUM) [PMID 11991638]; TCERG1 (CORUM) [PMID 12226669]; TFIP11 (CORUM) [PMID 11991638, 12226669]; THOC1 (CORUM) [PMID 12226669]; THOC2 (CORUM) [PMID 12226669]; THOC3 (CORUM) [PMID 12226669]; THOC5 (CORUM) [PMID 12226669]; THOC6 (CORUM) [PMID 12226669]; THOC7 (CORUM) [PMID 12226669]; TRA2B (CORUM) [PMID 12226669]; TRIR (CORUM) [PMID 12226669]; TXNL4A (CORUM) [PMID 12226669].
CACTIN is in a complex with U2AF1 (CORUM) [PMID 11991638, 12226669]; U2AF2 (CORUM) [PMID 12226669]; U2SURP (CORUM) [PMID 12226669]; USP39 (CORUM) [PMID 12226669]; VIRMA (CORUM) [PMID 12226669]; WBP11 (CORUM) [PMID 12226669]; WDR83 (CORUM) [PMID 11991638]; WTAP (CORUM) [PMID 12226669]; XAB2 (CORUM) [PMID 11991638, 12226669]; ZCCHC8 (CORUM) [PMID 11991638]; ZNF207 (CORUM) [PMID 12226669].